# CCL3

Organism: Homo sapiens
Source: Harmonizome dataset Guide to Pharmacology Protein Ligands of Receptors
Set type: ligand (protein)
Association: receptor-ligand (protein) associations by expert curation
Measurement: association by literature curation

chemokine (C-C motif) ligand 3. This locus represents a small inducible cytokine. The encoded protein, also known as macrophage inflammatory protein 1 alpha, plays a role in inflammatory responses through binding to the receptors CCR1, CCR4 and CCR5. Polymorphisms at this locus may be associated with both resistance and susceptibility to infection by human immunodeficiency virus type 1.[provided by RefSeq, Sep 2010] (NCBI Entrez Gene Database, 6348)

Genes (2):
CCR1, CCR5

Link: http://www.guidetopharmacology.org/GRAC/LigandDisplayForward?ligandId=6348
